Phenotype: abnormal spike wave discharge
Species: Rattus norvegicus
Database: Rat Genome Database, Mammalian Phenotype annotations
Description: anomaly in the characteristic epileptiformic electroencephalographic (EEG) activity detected in generalized absence epilepsy
Identifier: MP:0008840
Synonyms: abnormal spike and wave discharge; abnormal spike-and-wave discharge; abnormal spike-wave discharge; abnormal SWDs
Parent terms: is a absence seizures
Child terms with annotated genes: increased spike-wave discharge type I (2); decreased spike-wave discharge type I (2)

Genes whose perturbation gives this phenotype (3):
- Fmr1 (fragile X messenger ribonucleoprotein 1): PMID:38107412
- Eml1 (EMAP like 1): PMID:32179177
- Gad1 (glutamate decarboxylase 1): PMID:37830095

Further genes annotated to more specific terms (3):
Cacna1a, Grin2b, Hcn1
